# negative regulation of striated muscle cell apoptotic process

Organism: Homo sapiens
Source: Gene Ontology annotations
Aspect: biological process
Evidence codes: IBA biological aspect of ancestor; IEA electronic annotation; IMP mutant phenotype; ISS sequence or structural similarity

Any process that decreases the rate or extent of striated muscle cell apoptotic process, a form of programmed cell death induced by external or internal signals that trigger the activity of proteolytic caspases whose actions dismantle a striated muscle cell and result in its death.

Genes annotated directly (5):
- NOL3 (nucleolar protein 3): involved in, IEA
- BMP7 (bone morphogenetic protein 7): involved in, ISS
- HSP90AA1 (heat shock protein 90 alpha family class A member 1): involved in, IEA
- NACA (nascent polypeptide associated complex subunit alpha): involved in, ISS (occurs in skeletal muscle satellite cell)
- BAG3 (BAG cochaperone 3): involved in, IMP (occurs in cardiac muscle tissue; occurs in skeletal musculature) PMID:19085932; IBA; IEA

Further genes annotated to more specific terms (30):
HSPB6 MIR19A JAK2 MIR145 ADRB2 MIR20A MIR30E SIRT4 PAX8 AMBRA1 MIR106B MDK MIR199A1 GATA4 SIRT5 GPR35 HAND2 NUPR1 MIR133A1 NKX2-5 MIR24-1 ATP5IF1 NFE2L2 CFLAR MIR21
NOTCH1 PDPK1 NRG1 PPP1R10 MIR19B1

Identifier: GO:0010664
Synonyms: down regulation of striated muscle cell apoptosis; down-regulation of striated muscle cell apoptosis; downregulation of striated muscle cell apoptosis
Parent terms: is a negative regulation of muscle cell apoptotic process; is a regulation of striated muscle cell apoptotic process
Regulates: negatively regulates striated muscle cell apoptotic process
Child terms with annotated genes: negative regulation of cardiac muscle cell apoptotic process (31)
